pericyte cell of ureter, ureter
Homo sapiens, Human Reference Atlas ASCT+B tables

Located in: lamina propria of ureter
Organ: ureter

Gene markers (3):
ACTA2 AVPR1A CD36
